Organism: Homo sapiens
Source: Enrichr library Rare Diseases AutoRIF Gene Lists
Set type: genes associated with a disease
Resource: https://amp.pharm.mssm.edu/geneshot/

Genes (19):
ANG, BCR, BRAF, CD34, EGF, FGFR2, FH, HPGD, IGF1, ITCH, LAT, MAL, NAPB, NIPBL, PCNA, SLCO2A1, SMC1A, STH, VPS13B

Gene list: Cutis verticis gyrata
